Pathway: retinoid cycle metabolic pathway
Species: Rattus norvegicus
Database: Rat Genome Database Pathway Ontology annotations
Description: The series of reactions involved in the regeneration of the visual chromophore 11-cis retinal from the all-trans retinal released from the light -activated rhodopsin.
Identifier: PW:0001005
Synonyms: visual cycle metabolic pathway
Parent terms: is a retinoid metabolic pathway
Child terms with annotated genes: altered retinoid cycle metabolic pathway (6)
Evidence codes: IMP mutant phenotype; ISO sequence orthology

Genes annotated directly (14):
- Rbp1 (retinol binding protein 1): ISO PMID:21447403
- Abca4 (ATP binding cassette subfamily A member 4): ISO PMID:21447403
- Rdh5 (retinol dehydrogenase 5): ISO PMID:21447403
- Lrat (lecithin retinol acyltransferase): ISO PMID:21447403
- Rdh11 (retinol dehydrogenase 11): ISO PMID:21447403
- Rpe65 (retinoid isomerohydrolase RPE65): IMP PMID:21785167; ISO PMID:21447403
- Rho (rhodopsin): ISO PMID:21704730
- Rlbp1 (retinaldehyde binding protein 1): ISO PMID:20188572
- Rdh12 (retinol dehydrogenase 12): ISO PMID:21447403
- Opn1sw (opsin 1, short wave sensitive): ISO PMID:21704730
- Opn1mw (opsin 1, medium wave sensitive): ISO PMID:21704730
- Rdh10 (retinol dehydrogenase 10): ISO PMID:21447403
- Rbp3 (retinol binding protein 3): ISO PMID:21447403
- Rdh8 (retinol dehydrogenase 8): ISO PMID:21447403
